Organism: Homo sapiens
Source: GTRD 20.06 (part 4 of 7)
Method: at least one ChIP-seq meta-cluster of the factor in the promoter, -1000 to +100 bp from the transcription start site

Bound genes, continued:
ENSG00000196295 C1orf54 WNT9B ENSG00000276685 ENSG00000244490 PLEKHH1 SYDE2 TLR5 SP110 HYCC1 PDE4DIPP6 NAV2-AS3 ENSG00000249352 RPS12 ZNF799 DEDD2 IDS PPM1H PRPF19 AC120024.1 SLC60A1 GTPBP2 ENSG00000181222 LACTB BBOF1
PDGFD MAPKAPK5-AS1 NQO2 CAMK1D AC027449.1 SAP30L HOMEZ UPRT PPIL2 OTUB2 RAX2 CDC42EP2 NPAS2 CCNO ENSG00000260007 RFFL MAEA TLE4 ACAA1 VAMP3 AL390254.1 DNPEP-AS1 ITCH ZFP91P1 BLOC1S6
AL050343.2 LEPROT FAM222A AC079949.2 AC074286.1 UBE2H ENSG00000254010 PUS7 MLPH DCTN4 RASSF3-AS1 FTCD AL121906.1 ENSG00000224093 WDR18 SYNE3-AS1 RAD51D KAT6A TIRAP SNHG7 RER1 LOC107985532 MCF2L2P1 EIF2AK1 CD276
SNORA73 TBC1D14 PDZD11 ENSG00000250603 DACH2 RN7SK ENSG00000281566 KCTD15 ARMC6 LYRM9 METTL2B HOXC11 PDCD10 METTL15 ENSG00000267303 SNCA MIR4258 TFPT ENSG00000226386 ENSG00000228242 CIAO2A AC093702.1 PPOX TRAJ42 CARD8-AS1
CCDC146 ZNF574 PECAM1 TRIM41 PAMR1 DNAI3 TRG-AS1 GALT SRCAP MIR9-1HG DNAJB6 ENSG00000224727 CUEDC2 QSOX1 ENSG00000253884 LOC124900275 TMEM132B C14orf39 LOC101927495 NFYC SKIDA1 SLC16A9 ENSG00000259164 TNKS PPIEL
TMED7-TICAM2 CCDC140 RPS4XP16 Z82214.1 DTX3L STING1 TMPRSS3 GCC2 TSHZ3 ENSG00000258446 CCNE1 MTCL2 MAP4K4 PPM1J CGNL1 PTH2R ENSG00000271029 LTO1 ALPK2 SYPL2 EVA1C CERT1 ANKRD27 ZC3H13 CWC22
TRPC4 OSMR NEUROD2 PIK3CD PPIF CHKB LRRC32 TMEM86A ENSG00000278334 CPXM2 ENSG00000272524 TOPORS MMRN2 ENSG00000227653 RNU6-920P COX7A2 POMP ENSG00000197445 DIRAS2 ENSG00000217862 SMPDL3B AC005696.1 SRARP SLFNL1 HMG20A
TSSC2 PRPH KLHL25P1 ARPC5 SFXN4 EDIL3 WDR89 WNT7A GSTM3 CYP4A11 ZWINT GNAO1-DT MDP1 AC103564.1 SLC41A3 AL590714.1 KLF2 MOB1B LINC00486 ALDH3A2 SELENBP1 FAM110B C8orf76 EPCIP-AS1 ERN2
EPM2A HEXA LRRC78P ENSG00000162840 DUSP16 SLC39A13 ENSG00000258655 RNF5 KIAA1191 RAPGEF5 PPP1R3F ENSG00000259242 STX4 AP001372.1 HMGN3-AS1 ZNF286B NR4A3 UBE2Q2P6 RPL27P10 FOXJ3 RAB3IP-DT ENSG00000237951 ARSJ ENSG00000216523 AC092675.1
ENSG00000253460 WWOX CEP126 HSP90B1 ENSG00000255093 IGFBP6 RBM20 CD63 ENSG00000261549 ITFG2 ENSG00000226239 EXOC7 SPRED3 KTN1 IL3 ENSG00000256950 ENSG00000270876 NFIA-AS2 LOC105370024 CNTROB BRICD5 RNF216 ENSG00000235647 ACACB RHOC
LINC02971 WDFY1 ECE2 UBQLN4 ZNF827 ARC HNRNPA1 ARHGAP4 ENSG00000256982 FBXO2 CEP152 PSIP1 TAPBPL ENSG00000282840 C1D TMEM37 DNMT3B RPS25 RIDA ADPGK ZFHX2 MIR885 ENSG00000223797 ENSG00000256632 ENSG00000234367
FAM174B ENSG00000215905 CDCA7P1 KRT19P2 DIPK1A EGFL7 LCORL LRIG2 AC026785.2 MIGA1 DAND5 MIR6720 BHLHA15 PDCD4 ENSG00000228318 DMAP1 ATXN7 PRR14L ZNF382 MT4 ESRRA DTL GOLM2 ENSG00000231454 SLC35B1
LOC339685 ENSG00000141979 SNRPC HEMK2 AC145207.1 TSNAX CLSTN1 CD302 IL17RC ENSG00000232097 ENSG00000259424 RBAK AC020656.1 HMGCL PHACTR4 AP003900.1 ENSG00000259609 LINC02098 NUDT19 H2AZ1 DCAF11 JUNB RAC1P7 AC008507.2 APOM
ZNF229 KCNJ4 AC008738.5 AC007637.1 ENSG00000261423 ERCC6L2 GXYLT1P5 ZCCHC18 SIGLEC15 AP003774.1 DNASE1L1 AL137798.1 CKAP4 PRICKLE1 TMBIM6 RPL15 ENSG00000267179 EFNA2 BTBD2 ENSG00000232298 BCKDHA ENSG00000213549 MIR9-3HG LOC101929536 FMN2
COMMD4 PATJ CABIN1 AC068205.1 FOXO4 TMEM106B TMEM256 TTC29 ENSG00000225850 CLEC4OP WASL-DT SH3BGRL2 ZIM2-AS1 NFE2L2 ENSG00000251254 RIMS2 NARF STXBP2 FAU FEM1A FBXO30 AMHR2 LZTS3 GPATCH3 CFAP61
MIR3189 EMID1 PCNX1 ENSG00000273784 RERG RPS20P6 HOOK2 ZSWIM4 ENSG00000250645 LRRC38 PSKH1 ITPR1-DT RNA5SP18 LRRN1 EXOSC2 ENSG00000259064 NEUROG2 EID2 AL592431.1 ENSG00000277119 RLIG1 NIBAN3 KRT18 IRF5P1 ENSG00000225442
RN7SL87P SYF2 CIMAP1A LINC00473 RASSF4 ANKS6 MIR4466 ENSG00000243024 INTS8 SRSF6 PRM3 AGBL2 TMEM33 FBXO36 GAPVD1 ARNT RAET1G ATP6V0D1 QDPR DISP1 FAM185A EN2-DT AC126177.3 SUMF2 ASS1
AC022154.1 AK9 PGBD2 VTRNA1-1 NUDCD3 FBXL16 RPL18A UBAC2-AS1 CNTNAP5 SPATA7 POLR3GL ENSG00000253125 SLC18B1 PPP1R16B STARD4 AL390816.2 PIPOX ARHGAP22 ENSG00000230612 SPON2 ENSG00000272834 ENSG00000233203 AC010618.2 LINC01973 VIL1
KDM4D BRIP1 NIF3L1 DGKZ ARMCX3 EXT2 TNXB P2RY1 PM20D2 NRM ENSG00000253720 YPEL1 RIN3 SAMD8 INO80B-WBP1 EOMES RPP38-DT TOR1B DDX60L ASIC2 ENSG00000264659 ENSG00000236940 ENSG00000233111 ENSG00000260005 GRHL2-DT
AC008438.2 KASH5 STRC COMMD5 RFESD TTC12-DT PPARG ZFP82 SLC71A2 PTPN11 BMP8B TMEM121B SYNGR4 PRPF40B INPP5J AC116667.1 STIM1-AS1 ENSG00000265574 ARHGAP28 ENSG00000217801 LOC100129847 PIR ENSG00000225046 PPP4R2 ENSG00000253445
POLR2J3-UPK3BL2 ENSG00000223815 LIAS ZNF816-ZNF321P PTDSS2 AL162741.1 SHE ENSG00000238279 AC079584.1 USF1P1 IGSF1 ENSG00000234770 SLC2A13 ANKRD11-AS2 ENSG00000250264 TMEM203 TCF4-AS1 USP34 TRIM45 EFNA1 MSANTD2P1 RAVER1 AL392046.1 RSAD2 ENSG00000249679
OVOL3 ENSG00000233858 AC051619.7 C1orf122 EPC2 AC004471.1 MID2 AC079305.3 FSTL5 MED24 MBD5 ENSG00000238225 AP000911.1 MBD3L1 LOC105375635 ENSG00000279660 ENSG00000267173 PDGFRA COQ7-DT INTS6L MMP13 PICK1 SGK2 TNR RCC2
PCNT LINC01409 GIPC2 ENSG00000232882 UFM1 LINC00460 NKX1-2 SEPTIN1 SLC30A6-DT TEDC2-AS1 TARDBP SF3A2 ENSG00000267737 FBXL13 HDGFL3 PPP1R12A DNAH2 PLCG1-AS1 ENSG00000213204 ENSG00000253382 LOC375196 ETFBKMT MYOZ1 WDR43 ZMYM6
SNORA78 FGF14-IT1 AC009163.7 COX6B1 GOLPH3 DRAM1 LOC124900536 COX15 TP53RK ENSG00000181101 LIPC-AS1 SLK SCAF1 MFGE8 POFUT4 NRDC ENO2 LINC02774 ZNF706 ASAP1 CDKN2C SNHG29 RAB30 TCTA TBC1D5
CDH24 CSRNP3 ENSG00000132832 CCDC183 ADPRM SLC22A8 AL136376.1 MAP4K1-AS1 TMEM14B ADGRF3 SAP30 ZNF664 SIM2 TXLNA MTHFD1 GNA13 AC009065.7 ENSG00000258384 HMGCS1 FIZ1 ENSG00000256083 CCDC18 AC007342.1 CC2D2B AL158151.3
PTK7 SNX6 LINC01322 PCM1 CYBRD1 ELAVL3 BET1 LGR5 CYCS SLC12A3 GGA1 MYZAP RAB15 EMX2 EFCAB10 ZNF440 FBLN7 ENSG00000256717 INKA2-AS1 SYTL2 GTF2F2 NFYB SBDS ENSG00000226859 ENSG00000172014
ZC3H12C TSNAX-DT SGTB AL117378.2 LOC124902280 RPL23AP12 COL8A2 NSFL1C ASPSCR1 ZNF684 ENSG00000235790 MYBBP1A BAIAP2L2 TTC9-DT STAT5A COL4A2-AS1 RICTOR DNAJA3 ENSG00000251011 SYT2 SMTNL2 SCN8A MRPL52 CA12 TMEM35B
PDCD6IPP2 DZIP3 PRDM1 AGTPBP1 SRSF5 ENSG00000251445 LPCAT2 ENSG00000267441 PPP2R3C SCN5A SMARCD3 PIP5KL1 LOC124904403 ENSG00000280778 SLCO5A1-AS1 CDONP1 ENSG00000231916 ENSG00000279422 ZNF221 GALNT18-AS1 SOCS7 ENSG00000237861 PARVG CLIP1 TMEFF2
NUDT6 ENSG00000235035 ENSG00000240429 ZDHHC7 ENSG00000255642 ENSG00000197099 VMP1 KLK2 NOC3L CLIP4 CDKN2B-AS1 LNPK DSEL MB21D2 ONECUT1 BX255923.1 SLC22A4 CDH7 EXTL3-AS1 VRK2 DEAF1 AC099508.1 AC233976.1 ENSG00000237130 ZBTB10
ENSG00000239828 DDX27 AL136361.1 MRPS23 EEFSEC AC051619.6 ENSG00000247199 ZNF646 AC022007.1 ENSG00000249069 CLEC2D RNU5A-1 ENSG00000223488 SDHAF1 LINC00365 GATAD2B EIF5 MYG1 ENSG00000257221 ENSG00000228305 COPRS HSPD1 CTAGE12P TMEM265 MIR584
ENSG00000237380 TMEM52 KANK4 ZBTB14 ENSG00000233720 ZNF782 KIAA1143 GCSIR SPATA17 RAP1GAP2 AL357314.1 GPR37 LOC124902629 ENSG00000258971 OTULIN-DT PGLYRP4 PRDM6-AS1 ZNF468 AC118755.2 PRDM8-AS1 ZNF337 USH1G SSBL5P ENSG00000255725 NOC2LP1
AL121759.2 MAPK11 ZNF121 HELZ KRABD4 PDE6D AC005609.5 AL078587.1 SLC12A5-AS1 PIGF FAM161A RALGAPA1 UBTD1 FAM120A ENSG00000279398 LOC124903629 ENSG00000178882 ENSG00000185041 KLHL32 NNT AC010551.3 METTL8 LINC02722 NFE2L3 ZBED11
PDHX GLG1 AL358115.1 DIDO1 MXRA8 TMF1 DYNLT1 FKBP4P6 ZNF444 ENSG00000247324 MORC1 AC104985.1 SRPK2 AC022167.2 KCNN1 NUFIP2 POLA1 ENSG00000229511 EPS15L1 ENSG00000253133 C1orf74 LOC100128833 HDAC11 ENSG00000275875 MYL12-AS1
PER3 AL138899.1 GUCA1B RECK NDUFV3 PLCXD2 FLT3LG ENSG00000266149 CNTN5 ZSCAN26 PDZD8 HUWE1 AC079414.1 SAP30L-AS1 SCARA3 SPC25 ENSG00000262728 ABCB10 LDB3 SEC24B-AS1 SLC46A1 ANAPC11 CCDC85B HCN1 EPS15-AS1
NUP35 BTBD17 C10orf105 COX10-DT F12 ENSG00000269303 AC026785.3 NMI ENSG00000258785 GPR149 ENSG00000269388 RNASEK-C17orf49 RPL7AP47 AC013356.3 MKLN1-AS NKAIN3 ENSG00000260159 LINC01229 MRPL33 TDRD7 LMBR1 PPAT GTF2H4 DUSP22 SLC26A10P
KANSL1-AS1 RHOT1 HRC MAP6D1 AL022313.2 ENSG00000258017 ENSG00000267084 GNG2 ENSG00000214009 OSBPL5 ATF7IP SH3GL2 RN7SKP253 FABP3 NACA2 ENSG00000235967 AC003986.3 ERP29 MTUS1 ENSG00000256725 ITGA2B SYT7 POLD1 AL645939.4 MAFB
WDR38 LINC02377 ZNF487 MCF2L C8orf34-AS1 MPZ ENSG00000279988 AC023389.1 ENSG00000262587 LINC02288 TEX38 VEGFA RTP5 EIF4G2 RAB2B MACROD1 MIR1538 ENSG00000230201 CDC14B CCN4 GTF2B AC087354.1 OAZ3 ENSG00000219682 PNMT
ENSG00000274269 ADAMTS16-DT CU104787.1 CYSLTR2 DNAH11 ENSG00000257668 LOC107985792 ZSCAN31 AP5M1 DCTN6-DT LINC02963 LINC00680 CAP1P2 MIR2276 ALG2 KDM1B WNK1 PRR13 PAX2 PP12613 SYN2 ENSG00000257906 CFL2 CLPX CDKL1
VTRNA1-3 LOC124900339 ENSG00000177770 RIBC1 IRF9 PBX1 APTX TEKT1 ENSG00000260992 EIF2AK3 CYSRT1 GSE1 KCNK12 HSPE1 ISLR2 MASP2 AC015878.2 EDC3 HAS3 MCM3AP COL20A1 ZNF8 SCAF4 CEP70 YTHDF1P1
ENSG00000256237 INTS14 AC011632.1 LETMD1 VWA7 HMGN1P6 AC067930.1 SMIM13 CCDC24 FAM133A DACH1 PGAP4 RAI1-AS1 AL731577.2 CERS6 C9orf43 DKK4 KRT10-AS1 MNAT1 RAET1K CSNK2A1 CEP295NL GTF2E1 TMEM255B CCDC60
NUP42 ENSG00000280233 ENPP4 MATN1-AS1 ENSG00000230695 EPM2A-DT TLE3 ENSG00000272299 AC123595.2 AC015726.1 SCFD2 HOXC-AS1 SNX30 ENSG00000251585 PIGO ANK1 HMGA2-AS1 TRPC4AP MIP GUF1 ORC4 AL158835.2 BEST3 FBXO48 ENSG00000259349
ENSG00000234016 RPS10 SSX2IP PHF11 TIGD4 ENSG00000279910 AC067750.1 AP006623.1 FBLIM1 TCIRG1 EMC2 DNAJB7 INO80 LINC00869 VAMP8 ENSG00000279863 ZNF335 NOP9 ASCC1 GHDC NEU2 CHP1 LOC124901582 AL031710.2 C2orf69P4
SNX11 ZNF773 ADAM15 SDSL ATE1 ENSG00000251680 GFRA1 LRIG3-DT TTC21B CDK19 CD300LD CLYBL-AS2 GEMIN6 USP14 WNT16 RNU6-304P GPBAR1 ENSG00000249779 ENSG00000279744 UBL7-DT BCO2 ENSG00000232793 NEK6 GPR89P CR1L
ENSG00000233885 AC079790.1 ENSG00000249673 MYDGF ZBTB5 SNX10 LINC02069 EEF1AKMT2 TRNP1 FXNP2 RLIM SMCHD1 LINC00667 LOC101929021 PTPRO DLX2-DT NBR1 CHRM1 ALKBH3-AS1 LINC02325 HGS DENND5A C2orf68 MRPL48 CCDC191
GATA3-AS1 ENSG00000242062 MPST MIRLET7I SLA2 AP002840.1 PPP4R3B ENSG00000278013 TEX14 ENSG00000279833 TMCO6 MYOF ECM1 LOC105373888 PCBD1 DOCK11 AC110048.2 AP005131.1 ENSG00000227775 HOXD3 CCZ1P1 PIGA EAF2 LTBP3 ENSG00000237892
GALNT8 PREPL AL121992.2 MAPK8 NUBP1 FBXW5 ENSG00000267063 ELP4 CFAP107 HOXA10 AC004466.2 ENSG00000278945 ENSG00000268889 DYRK4 SIX5 PSMF1 TSPAN8 LOC100420514 ENSG00000280295 M6PR AC009133.4 MAML3 ENSG00000260657 SCAANT1 NME1-NME2
WDR70P1 AC061961.1 UIMC1 ZNF793-AS1 SULT1A2 ADCK2 TCP11L1 CDK9 RPRD1A PCTP PNPLA8 PSMD7-DT PTOV1 HNRNPK PSRC1 HOXA13 GPKOW PRDM16 LINC02504 TIFA CSNK2B ZC3H18 ERO1B OOEP BDNF-AS
BAIAP2L1 AC008403.3 FAM219A DMTF1 CSRP3 CUTALP SSU72-AS1 GOT1 NATD1 TELO2 GSS TBX4 HERC2P2 PLEKHA8 TGM1 TBC1D31 RNU6-110P GTF2F1 DUSP1 ENSG00000215871 PRR29 ENSG00000276771 CT45A10 BBC3 RNU6-826P
MRPL15 LPIN1 GPR146 B3GALT9 CCDC124 WDR90 WDR6 UBE2L5 MTDHP4 RBM12B SHROOM3 NDUFB2 ENSG00000261717 ENSG00000256779 NR0B2 PELI1 ZC2HC1C OR2B2 GNG4 ANGPTL2 DHX58 PLEKHB1 AC007223.1 TBCK SCLY
TGFBR1 NTAN1P2 USE1 BDNF ENSG00000272969 ENSG00000213232 MIR137HG GPT KIF27 ENSG00000259066 FBN1 GXYLT2 VCF2 ENSG00000270666 APOOL IRF2BP1 G3BP1 PIP4K2B LOC105371279 AC020659.2 CEP57 C16orf95 ENSG00000260233 PITPNM1 MROH3P
TAF6L LINC00424 PSMG3-AS1 SKIC3 LOC122526780 KCNA1 ZNF385C SPTY2D1 LINC03014 KLF6 AC020658.5 VXN IHO1 ENSG00000224680 RNF34 DUSP7 NR4A1 APOBEC3C NOL8 SLC31A2 ENSG00000225336 ENSG00000260572 ENSG00000262703 ENSG00000271278 ATP8A1
ENSG00000272772 CDC37L1 ENSG00000259370 CNOT3 SWT1 AGGF1P6 IQSEC1 INPP4A AC084125.1 MIEN1 SYNE1 CLASRP BRMS1L ENSG00000270255 RNF13 KCNAB1 LINC00567 NELL2 DDX59 NFKBIA ENSG00000250299 C2orf15 ENSG00000252139 CFAP300 CNIH1
GLI1 SRP68 MFF-DT ENSG00000230142 CXCL12 MTHFD2L SAMD5 ENSG00000263050 RNF130 CASP10 MIR1284 MARCHF10 BOLA3 AP002770.1 PARP4 SLC12A6 AC006449.2 GAA KIF1C AC026336.3 CTNNBL1 UAP1L1 HYDIN ENSG00000275294 IPO9-AS1
SLC50A1 AL121761.1 TPM4 WDR20 AC107029.2 RUVBL2 TCERG1 AAR2 COPB1 ENSG00000223803 RNU6-678P PTGES3 FMNL2 MALL LOC105370777 CCDC93 SH3BGRL IRF2-DT SFSWAP CIRSR KLF14 ENSG00000177337 VAMP7 SNCAIP-AS3 MIR548H3
AC096536.2 GLIPR1L2 RTN4RL1 NDUFB7 AL596094.1 TRIM38 ME2 SCG5 SPOPL ENGASE NYNRIN CLPSL2 AL121578.3 TXNRD2 RGS20 MIR4300HG ENSG00000260526 ENSG00000257135 ARRB1 RAB11B-AS1 ATP1A1 CRTC1 ENSG00000279174 RPS4XP10 ENSG00000206417
SLC41A2 P2RY2 ZNF565 ECI1-AS1 CITED1 ENSG00000267332 NONO ENSG00000267662 SUSD1 GTF2I ENSG00000226059 DEFB122 ENSG00000139323 ZSWIM8 ZNHIT2 SLC23A2 RNU1-6P DCLRE1C FOLH1 SNRPD1 TRBV14 CASC3 MT1F ENSG00000280046 MIX23
ENSG00000255513 RPL26L1 HNRNPA3P12 MAP2K1 FAM86B3P ALDOA ATRN TMEM92 RUMY1 TRDMT1 CLCF1 UPK1B MRPL24 PYGO1 AC117394.2 AC004584.3 ENSG00000263212 AMZ1 AL451042.1 FCGR2A SESN1 RIMOC1 PPM1K BTK RNF170
AL592078.1 RNFT1-DT GINM1 CCT8 HMGXB3 ANKDD1B METTL1 CHRNA4 PAPSS1 ENSG00000231113 FOSL2 DCAF6 HGSNAT LIMS1 CYP51A1-AS1 PODNL1 TAGLN MORC3 ENSG00000232249 BRD9 EBNA1BP2 COPS4 CHCHD6 RAPGEF3 ADAM11
ENSG00000272384 IFIT2 EXOC1L DNAAF8 LINC01876 MATCAP2 PREB ATP6V1C2 ENSG00000225675 CXCR2 PTPN2 RAB8B TRIML2 MTHFSD TSSK6 ENSG00000236333 ENSG00000186448 CAPN10 MED27 YME1L1 COQ4 ZNF235 GLIS2 SCFD1 SDCBP2
RNF14 MAB21L3 PRICKLE2-DT LRRK1 CEBPA-DT AEBP2 SEPTIN2 ZP1 EBPL PEX5 ENSG00000259799 ENSG00000224172 NAA16 TRIM52 AL157400.5 GLIPR1 ADCY6-DT FOXJ1 NT5DC1 AC131159.1 NUAK1 RBM4B ENSG00000230415 PPP1R17 HINT3
LOC105379178 FLJ30679 PLIN3 PPWD1 ANTXR2 CCDC180 TREML2 C5orf63 ACAD10 PTBP3 PHKG2 HNRNPA2B1 ENSG00000283208 HIF1A-AS3 NR6A1 FOXS1 ST6GAL1 TOGARAM2 GAP43 FMC1 ST20-MTHFS DFFBP1 DTWD1 AC008808.1 EPOP
ZNF529-AS1 PCNP ELL3 AL133297.1 ENSG00000279692 RCOR1 GSTO3P APEX1 SUMO2P16 ERRFI1 CCDC181 NSMF FLII PRDX4 ANKRD13B RPS16 PARP1 DDX60 RN7SL443P AL049780.2 AP001469.2 TRIM35 PPIL6 GIN1 ENSG00000280229
RDH10-AS1 AFG3L2 GK5 RNF26 TPD52L1 CHODL METTL18 PTGIS AC008429.3 TCEANC2 CD81 METTL27 NOP58 ENSG00000237379 CRYBA2 PNISR POLR3C ENSG00000258653 CDC27 ENSG00000196826 AC005759.1 ZNF579 AGPAT4-IT1 HERC2P3 CANX
PPP5D1P LINC02236 RBM17 NSMCE3 RPS6KA3 CMIP BCKDK CCT4 VASP ENSG00000253785 SDHAF2 POLH KIF15 MYO5B KAZN TNFRSF21 STAM2 KXD1 ENSG00000230084 WAPL PRDM7 EPHA6 ENSG00000145075 UBR1 WWC2
ENSG00000215447 ENSG00000261884 KLHL28 KRTAP12-1 ENSG00000272888 ENSG00000218175 ENSG00000234350 LOC101927164 ANKEF1 SEL1L2 LOC100128093 PRKCG EMBP1 INSYN1 ATF2 AL391869.1 ENSG00000280369 PRKCB BRD8 STOML2 AC008840.1 SCGB2A1 SPIN1 KHSRP IQCN
S100A1 CROCCP2 TMEM210 PFN2 SMIM29-AS1 DYNLT2 ENSG00000268992 WDR1 AC011352.1 PHGDH USP6NL-AS1 RANBP1 PUF60 ACVR2B-AS1 RAMAC INIP RINL KIF19 ZNF420 ENSG00000248884 CYB5D1 CBLB LSP1 ENSG00000233313 AL354892.1
HOXD8 ENSG00000247735 NR5A1 AC243571.2 AC073957.1 ACSF3 DNAJB14 GDPD2 ENSG00000248227 ENSG00000120341 FAM47E-STBD1 AC245041.2 COQ8A RHBDD2 IGFBP2 KEL ENSG00000248878 FMO4 TIMM22 ADAT2 CCDC25 PPAN-P2RY11 ECT2 ENSG00000270929 ZNF362
MUCL3 RNA5SP179 GOLT1B LINC00852 MCMDC2 ENSG00000279641 RPL7AP3 HMGB3P28 MRPL11 ANKRD20A5P AHSA2P TTC39B DYNLL2-DT KCNN3 AC246785.3 ENSG00000233937 PDS5B EYA1 ENSG00000245526 RNU4-63P RPS29P10 RIOK3 TMEM126B ENSG00000242073 CHEK2
ENSG00000275630 MIR6738 HOXC13 ENSG00000223799 LOC124902769 ZBTB9 FDX1 SCO2 GPRC5B KIFC2 ZFAND2A ALOX12B RPL19P17 ZBTB11-AS1 SLC35D3 AC025754.1 LUCAT1 WNT11 HEBP2 DIRAS3 ENSG00000232354 MS4A13 ACTG1 IFT70B GPM6B
ALG8 C5AR2 ENSG00000277694 KNL1 LRRC47 NOP10 DPP8 COQ6 MKKS FAM81A CAMK4 CFAP68 AL590822.1 MIR5690 RPL7L1P16 TBCCD1 HDHD2 SLC1A5 ENSG00000253454 MIR3663 ARF3 HRCT1 UBA1 YPEL4 SH3GLB1
AL161640.1 GFER AC068189.1 C22orf46P ENSG00000216687 ARPC4-TTLL3 ZNF276-AS1 TTC39A-AS1 INAFM1 SLC25A21 TLCD3A ENSG00000260430 CFAP263 CLTB AC022509.4 ADSL ZNF136 FOXP4-AS1 XIST DGKQ ENSG00000279771 MAFF MIR4753 RPS6KL1 FHL1P1
NFATC2 ENSG00000273654 AC137630.3 TEX264 RAP2A NELFCD RNF38 HELB GIGYF2 AC010976.1 ENSG00000257097 RNA5SP494 CIMIP5 ARF1 TSACC BNIP2 MIR4536-1 MRPS34 KIFC1 AP4M1 MCM10 NRG1 ENSG00000254182 MIR4289 ENSG00000271343
CHRNA3 CFAP144 SPECC1 NUMA1 POLR2L ENSG00000252211 TSKU-AS1 IAH1 LINC00619 RPS10P5 ISYNA1 DAG1 ENSG00000279161 ENSG00000263934 SLC30A3 PIK3C2A ENSG00000248717 APOC4 MTR CTDSP1 LOC101929566 PSMD13 ADAT1 TARS1 SYN1
TMEM218 TMOD3 ADRA2A NOP53 ENSG00000232073 NUDT5 MIR6760 AP003419.2 LOC101928053 SV2A PDGFA MIR3174 FZD8 AC110285.5 SDHB ENSG00000231503 IVD OBSL1 EPHA3 SAMM50 ENSG00000232989 DLGAP5 ENSG00000228340 BLTP3A CYLD-AS2
ORC1 FAM20B RABGAP1 ST13 TMED10 FMO5 KRT74 MGAT4A WDR76 AP000640.1 RBM26 TSPAN5 RN7SL371P MIR34AHG NUTF2 BRCA2 SAGE1 AL137802.2 FDXR WBP4 SDE2 ZNF558 RASGRP2 PIK3R2 B9D1
AAGAB AC022537.1 USP45 BX323046.1 MARCHF10-DT TTC8 TYW1 SMIM10L2A NCK2 WNT10B CELSR2 AC092279.1 IL33 HAS2-AS1 TNIP2 FZD7 BIN1 ENSG00000280099 PRKCZ-DT AL136131.2 WDR81 GLB1 LOC124905716 ENSG00000271462 ZXDC
MMACHC PLCB2 SERPINI1 CXXC1 APOBEC3F CDK7 POU6F2-AS1 ABLIM1 MRPL43 PPM1E BLACAT1 UBE2E2 AKAP1-DT ENSG00000257052 MRPS9-AS2 AC008641.1 TAB1 WASHC2FP ZDHHC14 KCTD14 GAPDH PIGS IMP4 RNY4P37 DNAJC17
CASC9 CD99L2 RNU1-93P ENSG00000239445 ADGRA3 FCGR1A CBX5 ATXN7L3-AS1 KRTCAP3 GART GCAT MRPL32 ENSG00000265818 ENSG00000267325 AC025283.2 PLPPR5 RNY1 SNAPC2 SNORD24 ENSG00000279673 SERPINB8 CNNM2 PPCDC TAC1 KDM5A
UBALD2 DDR1 ENSG00000276673 ATP5F1B ZBTB16 GEMIN5 NOP56 MAP3K8 PIP5K1A TCTN1 WDR88 RPL32P27 ENSG00000133808 ARPP19 ENSG00000256661 AC009686.2 SGSH BMS1P1 GRIK1 LOC124900332 C17orf58 ENSG00000237298 C8orf82 ENSG00000258665 AC015795.1
LIMCH1 TMEM217 ASGR1 AC009570.1 NOX5 APOBEC2 STX5-DT CIPC BRPF1 LINC00471 PIK3R5 PCID2 RASSF8-AS1 ARID3C PRPF4 L2HGDH AK4 SPATA1 PACRG AL160004.1 DPPA4 DDX5 MAP9 EME2 MYBL1
FRMPD2 KCNH6 NRDE2 SLC10A6 AC139149.1 SPTLC3 IMMP2L AC022150.1 RAB27B TPCN1 RNA5SP481 HASPIN WSCD1 RBM19 ELP6 SLC44A1 TERF1 CPS1 RPS2P57 RPS10P31 ICAM4 TMTC2 C1QL2 DERA CORO1B
NANOS3 IL1R1 ENSG00000185168 NLRP1 WSB1 GADL1 RN7SL3 TLE6 AP000781.1 PDLIM1 SLC33A1 ENSG00000279048 MKI67 AP003174.1 LNPEP TPBG ICA1L TBL1XR1 ARID2 AL135787.1 MIR378H ZNF214 AL139246.4 PRR7 AC011462.4
PPP2R3A ENSG00000249846 FAM110A LOC102723544 MBD2 ENSG00000232065 SAP130 MEIS1 AC010487.3 RAPGEF1 ARHGAP24 DNAJC27 WNT4 PSME2 RNASEH1 ATAT1 AC012307.1 ENSG00000258592 CCND3 HMGB1P34 MOGAT2 NFIA COL19A1 ENSG00000267852 ADAMTSL3
CCDC184 LOC105373346 CARNMT1 TBC1D2B RBAKDN AC091045.1 MED16 SNORD58B SDCBP ENSG00000257878 LOC124900410 METTL24 GATB CCNG1 ENSG00000279689 UPF2 FSD2 TCP1P3 RASGEF1A SLC4A5 RABGGTB ALG3 SKI ENSG00000218363 ENSG00000261242
ITK FUS MAPK6 ENSG00000176222 WTIP ENSG00000261197 CERCAM CLIC1 RPS3 MATN3 UBE4A GNB1L PLEKHH3 ALDH1A2 C15orf61 RAB3IL1 THBS4-AS1 MAPKAPK3 EPHB6 ATP13A3 PPP2R2C RNPC3-DT PSME3 AC012615.2 PACC1
MYO1E ENSG00000233588 NOLC1 CEACAM1 TMEM154 EGR3 CACTIN BPNT2 ABCD1 IDUA MYOZ3 ADORA1 GTF2H1 AC015802.5 RN7SKP175 DMAC2L ENSG00000237980 JAKMIP1-DT PARLP1 EMC8 NCDN ENSG00000269095 CDKN1B ENSG00000237661 ENSG00000230641
ETHE1 N4BP1 AC007922.1 MED15 ENSG00000277859 LINC02002 SERAC1 SETD3 ZFP1 CTTN PCED1A PRSS16 ZNRD2 RBBP8 ANXA8L1 KBTBD2 FIRRM NOP14 ENSG00000272980 AC131274.1 TGFBRAP1 SLC4A8-AS1 ENSG00000239569 KCNK4 AC007686.3
TSPEAR-AS1 CRISPLD1 POLR2M RANBP9 LMBRD1 ADAMTS17 CCDC86P2 EMILIN2 PSME2P3 RIOX2 AC008738.1 ENSG00000232046 FCHO2 SKAP1 IQCH ZNF668 DDAH1 BRD7P5 ESRP2 AL359764.1 ZBBX DOP1B AL049794.2 TPST2 TMCO4
ENSG00000224418 SLC25A51P4 ENSG00000279937 ENSG00000171570 PRELID3A GABARAPL3 AC010335.1 MRGBP ENSG00000224441 CCT5 ENSG00000245910 ZNF609 TEP1 RAD51C EIF3I AHDC1 KCNB2 AL583722.4 RIT1 ORMDL2 ENSG00000188459 TMEM127 LDHD C1GALT1P3 SIRT4
RMI2 ZNF837 LAGE3 MYT1 TEKT4 SETD9 RALGPS1 PTGER4 MAP4K5 ENSG00000251203 ENSG00000272933 SLC29A2 SLC68A1 NBPF11 OASL COBL AC023790.2 ENSG00000228979 CAP2 RPL35A SRRT HEBP1 VIPR1 RNA5SP85 FBXO6
AGFG1 NUP155 GNAT2 DBX2 PPP6R2 E2F8 ZNF599 AC018653.1 LINC01569 LRRC75A QKI CT62 TSSK1B UNC45A RFX6 ZNF581 TAGAP-AS1 DDX54 VWA3B SLC27A4 PDP2 HIKESHI DNAH1 LINC00254 CLTA
AC022146.2 TMTC1 RRP1 RNU6-1196P ENSG00000224629 CD177 RNF145 PLXNB1 RNA5SP88 FADS6 CDH1 ENSG00000279840 NR0B1 BEGAIN CENATAC KRT8P12 ZMYND8 STMN3 CRIP2 AC079610.1 ASIC1 FGD6 PIP4P1 CDH12 PRKG2
STX3 ENSG00000218125 TMPPE KRT78 NDUFA9P1 POP5 BORA RNF214 TMEM161B ENSG00000245059 ENSG00000272502 SLC15A4 CHMP4C ENSG00000273512 DDX11L10 MIA2 PPFIBP1 AC021491.3 ENSG00000213205 SOX15 LAMB3 KIF26A CCT6P1 TMED9 CYP27B1
ZNF84 GVQW3 MPPED1 GRN ETV1 KLHL9 SGPL1 ENSG00000276116 MIR6504 RIGI ENSG00000279075 PINK1 SOX13 ATP5MJ HSPG2 ENSG00000233509 ENSG00000235501 ENSG00000273407 RPL19P6 TRIT1 TRIM11 AC092747.1 C10orf88 PSTPIP1 CD226
JTB-DT SEMA7A KRTAP10-9 ARFRP1 CCDC186 PRDM11 PTGER2 OVOS2P ENSG00000239911 EN2 C3orf80 ENSG00000260774 STAG3L5P STAT1 TM7SF2 ANGPTL7 LINC02791 PLCXD1 BEND3 TIAF1 GLMN COASY APOBEC3D ZNF22-AS1 LAMB2
GATA3 TRGV2 DNAJC19P4 HECTD1 LINC02613 LINC03041 TMEM175 IFTAP CAMSAP3 AC114803.1 RRAS PRKG1-AS1 TSLIG1 DCTPP1 COX6C PUDP LOC117779438 KIF18A INSM2 RBBP8-AS1 TRBV4-2 CSPG4 PTGES ZNHIT3 ENSG00000229694
FBXO38 BDH2 CLDN10-AS1 IDI2 AL391262.1 MAML1 DMC1 AL031118.1 PBX3 TMEM160 TOMM40 FZD4 NAA60 HDHD3 JPT1 AKT1S1 SPRED1 ENSG00000214369 ALOXE3 PNKP LINC03146 AL928654.2 BMPR1AP1 AC016831.1 BSND
FAM171B ELAPOR2 AMFR ZNF677 ANKS1A AC018878.1 KIZ AC092431.1 TGFBI AC006270.1 ENSG00000283179 CDCA7 AC063948.1 TMEM26 ENSG00000229367 DESI2 COPZ2 RNU6ATAC41P TRGV4 AC012513.1 TCAM1P ENSG00000265853 COL6A4P1 IFI27L2 IGLCOR22-2
CDH4 ENSG00000220908 CHRNA10 RNA5SP89 ENSG00000234337 LOC105373974 AC107884.2 GCSHP2 ANO1 MDN1 SUSD6 CHCHD7 CBLC EPB41L5 JMJD1C-AS1 G6PD RELL2 ENSG00000246263 ENSG00000198526 ASB9 FGFR1OP2 ENSG00000215452 AC004160.1 AP001372.3 ENSG00000233723
TBC1D19 ARK2C MLF1-DT PEX11B TRMO HNRNPA3 RBPMS SAR1B AC009166.1 TMEM260 BLNK TSPAN2 RNU5F-2P IL6-AS1 HSD17B13 ADD3 USP7-AS1 UBA6 LOC124900285 TIGAR SNORA24B CACNA1A TRPC3 ENSG00000141858 ACSBG1
CD300LG PPP1R21 CHD6 AGPAT5 MOSPD1 ZNF791 CALHM3 HECTD4 AP2M1 ZCCHC7 AC021087.4 AC073176.1 MTMR10 COL13A1 ANAPC15 PPM1M LINC02226 RAB41 LINC00881 ENSG00000267121 ENSG00000234629 THBS2 EFCAB6-DT PARP3 AP001269.4
ITGA1 RPL34P28 GATA4 PHKB ENSG00000225719 SUPT7L PUM1 ELOBP4 VPS35L MRPL10 ENSG00000228201 HSPB6 ENSG00000273046 CD55 ENSG00000234008 CTXND2 KLHDC8B POMK ENSG00000223475 RARG CAT LOC124900476 ENSG00000250562 ENSG00000265743 PPP1CA
CCDC71 STRIP1 MIR3661 CTTNBP2 ZNF638 LINC02285 VPS26C CASKIN2 POC1B-GALNT4 LINC01567 ENSG00000270798 ENSG00000261647 PRR5 ENSG00000166104 ENSG00000261071 PDCD2L CMTR1 DCN ENSG00000224713 FZD4-DT CCDC137 ANKRD20A8P CATSPERD MRPL34 LINC00898
IBA57-DT GNPTG PAK4 MIR6737 RBM8A NCAPH ZNF853 NDUFB6 FRAT2 CALU ABCD3 ENSG00000215057 ABHD17C SCML1 ENSG00000225880 AC133552.5 GAPDHP22 TAGLN3 ENSG00000250519 GNB4 TIGD5 PTPRH USP48 ENSG00000213735 TMOD4
ENSG00000235020 ENSG00000225446 ENSG00000242154 AL138895.1 MEST PRDX1 GPR62 SMARCD1 ZBTB12 MPP1 ERGIC1 ENSG00000272476 MIR5191 ITGB1 PPT2-EGFL8 ENSG00000250622 PHLPP1 E4F1 GDF11 AL034374.1 OVCH1 AC243967.3 CHMP3 RCC1 VANGL1
HK2-DT AL049840.3 ATP7B MICAL2 ENSG00000123009 AC104135.1 UBE2V1 PLA2G7 PARP14 RPL21P96 MKRN3 RNU6-1262P TMEM170B ANKH ENSG00000254979 SQLE-DT LAMA4 UBE2D4 PPP1R14B-AS1 LOC127814295 AC009806.1 VPS51 NAA15 ENSG00000251461 NSUN4
MIR4733 LRP4-AS1 KDM7A CCDC9B ENSG00000248236 STK17A ENSG00000233098 UNC13D GNPDA1 RPUSD2 KCNQ3 ADCYAP1 ENSG00000250031 ARSD METTL26 LLPH ENSG00000250853 RN7SL237P ANKRD19P THAP10 AC074050.2 SIRAL2 ENSG00000272139 RAB3B TMEM183BP
OXLD1 RBBP4 DDX41 PGR COBLL1 MIR3913-1 RNU6-151P PATL1 BECN1 SLC25A51 C9 SCN7A ZNF891 AC090630.1 LLGL2 RHOG MSTO1 STAB2 RBM39 LINC01152 SBF2 SNX33 PSMD3 ADNP2 CPLANE1
ELOC NR2C2AP HIP1R RNU6-92P GET3 NEU3 SLC16A7 DIS3 CLEC4F CHST12 H2AZ2-DT CCR10 ADAM22 RGS19 CHKA RMDN3 FEV ST8SIA6-AS1 NDUFS5 ENSG00000279775 MXI1 ENSG00000272081 ENSG00000231304 PPFIA4 OTX1
MMP26 ENSG00000231808 ZBTB41 FKBP5 ENSG00000249286 SKP2 TSPAN15 RORA AC003986.2 ENSG00000267740 LRCH1 AURKB RAD54L TMEM164 KBTBD11 ASAP2 USP2 KIF12 AC012313.7 ZNF397 ENSG00000267312 INTS6L-AS1 AL121790.2 TP53INP2 TASOR2
LINC03063 VPS33B-DT RNASE4 RBM33-DT AC233280.1 INSYN2B ENSG00000279029 PIK3CB ENSG00000230337 PRDM2 SLC26A6 LMO4 GPC6 TP53INP1 AL161668.4 C20orf141 ZFP90 PLCD3 ZAR1L KLHL3 LOC124900277 LINC02352 ENSG00000162685 PRMT9 ADIPOR1
TRIM29 PARM1 ZNF682 MRPL19 DNMT3A UBE4B RPL23AP77 LINC02106 GGTA1 AC106037.3 AL592164.1 CD1E APBA3 SIPA1L3 LOC100631243 LEAP2 MC4R UBE2G2 AC002480.2 HP1BP3 ZMYND15 AL008635.1 DBP TRAIP ENSG00000256566
ZNF771 ABHD12 LINC01022 DNAJB2 PPARA ENSG00000255949 CD22 AC022405.1 C17orf107 PRUNE1 PDE1B ACTR10 SFMBT2 LOC729998 REXO2 HARS2 COIL BCL2L2-PABPN1 ENSG00000219491 USP21 TFAM MIR4482 KPNA3 FPGS CYP2R1

Factor: ZBTB48 (zinc finger and BTB domain containing 48)
